Organism: Canis lupus familiaris
Source: Gene Ontology annotations
Aspect: biological process
Evidence codes: IBA biological aspect of ancestor; IEA electronic annotation

Genes annotated directly (1):
- MOCOS (molybdenum cofactor sulfurase): involved in, IBA; IEA

Further genes annotated to more specific terms (4):
- GPHN (gephyrin)
- MOCS1 (molybdenum cofactor synthesis 1)
- MOCS2 (molybdenum cofactor synthesis 2)
- MOCS3 (molybdenum cofactor synthesis 3)

GO term: molybdopterin cofactor metabolic process
The chemical reactions and pathways involving the molybdopterin cofactor (Moco), essential for the catalytic activity of some enzymes, e.g. sulfite oxidase, xanthine dehydrogenase, and aldehyde oxidase. The cofactor consists of a mononuclear molybdenum (Mo-molybdopterin) or tungsten ion (W-molybdopterin) coordinated by one or two molybdopterin ligands.
Identifier: GO:0043545
Synonyms: Moco metabolic process; Moco metabolism; molybdopterin cofactor metabolism
Parent terms: is a organophosphate metabolic process; is a prosthetic group metabolic process
Child terms with annotated genes: Mo-molybdopterin cofactor metabolic process (5); molybdopterin cofactor biosynthetic process (5)
